Organism: Homo sapiens
Source: miEAA, GO Annotations indirect mature

microRNAs (462):
hsa-miR-4668-5p hsa-miR-548aq-3p hsa-miR-3918 hsa-miR-6846-3p hsa-miR-4659a-3p hsa-miR-27b-3p hsa-miR-561-3p hsa-miR-3163 hsa-miR-5584-5p hsa-miR-1226-5p hsa-miR-6128 hsa-miR-3184-3p hsa-miR-7151-3p hsa-miR-619-5p hsa-let-7g-5p hsa-miR-4779 hsa-miR-181a-2-3p hsa-miR-4745-5p hsa-miR-6894-5p hsa-miR-1229-3p hsa-miR-15b-5p hsa-miR-449b-3p hsa-miR-5585-5p hsa-miR-100-5p hsa-miR-6768-5p
hsa-miR-4696 hsa-miR-3927-3p hsa-miR-6507-5p hsa-miR-4534 hsa-miR-6134 hsa-miR-19b-3p hsa-miR-6514-5p hsa-miR-4433b-3p hsa-miR-484 hsa-miR-4783-3p hsa-miR-491-5p hsa-miR-5001-3p hsa-miR-6750-5p hsa-let-7d-5p hsa-miR-486-3p hsa-miR-6796-3p hsa-miR-583 hsa-miR-8082 hsa-miR-6796-5p hsa-miR-518c-5p hsa-miR-4738-3p hsa-miR-6778-3p hsa-miR-548bb-5p hsa-miR-141-3p hsa-miR-513a-5p
hsa-miR-765 hsa-miR-320b hsa-miR-6776-5p hsa-miR-6838-5p hsa-miR-548ae-3p hsa-miR-6739-5p hsa-miR-1343-3p hsa-miR-5583-5p hsa-miR-588 hsa-miR-3202 hsa-miR-7154-3p hsa-miR-7153-5p hsa-miR-3151-5p hsa-miR-1283 hsa-miR-6129 hsa-miR-6856-3p hsa-miR-8069 hsa-miR-4691-5p hsa-miR-6881-5p hsa-miR-16-5p hsa-miR-646 hsa-miR-521 hsa-miR-7150 hsa-miR-34b-3p hsa-miR-570-3p
hsa-miR-1183 hsa-miR-122b-3p hsa-miR-330-3p hsa-miR-613 hsa-miR-935 hsa-miR-1233-3p hsa-miR-6802-3p hsa-miR-93-3p hsa-miR-3179 hsa-miR-25-3p hsa-miR-4282 hsa-miR-3613-3p hsa-miR-30e-3p hsa-miR-548o-5p hsa-miR-218-5p hsa-miR-4270 hsa-miR-6734-3p hsa-miR-526b-5p hsa-miR-6829-3p hsa-miR-298 hsa-miR-921 hsa-miR-3143 hsa-miR-4441 hsa-miR-216a-5p hsa-miR-423-5p
hsa-miR-4296 hsa-miR-100-3p hsa-miR-101-5p hsa-miR-591 hsa-miR-2355-5p hsa-miR-320c hsa-miR-181a-5p hsa-miR-3978 hsa-miR-570-5p hsa-miR-8485 hsa-miR-548ba hsa-miR-6859-3p hsa-miR-16-1-3p hsa-miR-548ad-5p hsa-miR-374a-5p hsa-miR-10b-5p hsa-miR-548ap-5p hsa-miR-4496 hsa-miR-338-3p hsa-miR-17-5p hsa-miR-4251 hsa-miR-652-3p hsa-miR-7845-5p hsa-miR-549a-3p hsa-miR-626
hsa-miR-6875-3p hsa-miR-331-3p hsa-miR-6743-5p hsa-miR-3529-5p hsa-miR-9-3p hsa-miR-6861-5p hsa-miR-6085 hsa-miR-4468 hsa-miR-4420 hsa-miR-34c-3p hsa-miR-301b-5p hsa-miR-548am-5p hsa-miR-548c-3p hsa-miR-4472 hsa-miR-556-3p hsa-miR-4311 hsa-miR-4694-3p hsa-miR-3123 hsa-miR-21-3p hsa-miR-379-5p hsa-miR-548d-5p hsa-miR-30d-5p hsa-miR-6502-3p hsa-miR-34a-5p hsa-miR-432-5p
hsa-miR-555 hsa-miR-548as-5p hsa-miR-145-5p hsa-miR-6806-3p hsa-miR-548aq-5p hsa-miR-6890-3p hsa-miR-4763-3p hsa-miR-4524b-3p hsa-miR-5698 hsa-miR-200a-3p hsa-miR-4755-3p hsa-miR-4271 hsa-miR-8081 hsa-miR-125a-5p hsa-miR-6759-3p hsa-miR-1252-3p hsa-miR-4688 hsa-miR-548ab hsa-miR-545-3p hsa-miR-759 hsa-miR-3689d hsa-miR-4500 hsa-miR-144-5p hsa-miR-7113-3p hsa-miR-4525
hsa-miR-4287 hsa-miR-6722-5p hsa-miR-204-5p hsa-miR-3679-3p hsa-miR-5010-3p hsa-miR-6132 hsa-miR-625-5p hsa-miR-5702 hsa-miR-548ak hsa-miR-6501-3p hsa-miR-6509-3p hsa-miR-106b-5p hsa-miR-6836-3p hsa-miR-559 hsa-miR-205-3p hsa-miR-195-5p hsa-miR-6086 hsa-miR-548y hsa-miR-6506-5p hsa-miR-320d hsa-miR-548h-5p hsa-miR-3120-3p hsa-miR-6734-5p hsa-miR-208b-3p hsa-miR-4701-5p
hsa-miR-377-5p hsa-miR-4739 hsa-miR-6792-3p hsa-miR-15a-5p hsa-miR-106b-3p hsa-miR-4750-3p hsa-miR-339-5p hsa-miR-5195-3p hsa-miR-4659b-3p hsa-miR-4265 hsa-miR-193b-3p hsa-miR-4721 hsa-miR-6813-5p hsa-miR-30b-3p hsa-miR-6870-5p hsa-miR-152-3p hsa-miR-1275 hsa-miR-5701 hsa-miR-548ao-5p hsa-miR-8075 hsa-miR-548c-5p hsa-miR-4429 hsa-miR-222-5p hsa-miR-519d-3p hsa-miR-548at-5p
hsa-miR-6822-5p hsa-miR-494-3p hsa-miR-548w hsa-miR-4768-3p hsa-miR-6856-5p hsa-miR-4772-3p hsa-miR-548ae-5p hsa-miR-146b-5p hsa-miR-6741-3p hsa-miR-202-3p hsa-miR-1249-5p hsa-miR-497-5p hsa-miR-30c-5p hsa-miR-571 hsa-miR-937-5p hsa-miR-5093 hsa-miR-6127 hsa-let-7e-5p hsa-miR-6785-5p hsa-miR-1231 hsa-miR-7161-3p hsa-miR-6855-5p hsa-miR-146b-3p hsa-miR-98-5p hsa-miR-222-3p
hsa-miR-541-5p hsa-miR-6733-5p hsa-miR-6760-3p hsa-let-7c-5p hsa-miR-548i hsa-miR-4761-3p hsa-miR-6875-5p hsa-miR-6791-3p hsa-miR-24-3p hsa-miR-149-3p hsa-miR-6082 hsa-miR-1321 hsa-miR-103a-2-5p hsa-miR-7111-5p hsa-miR-361-3p hsa-miR-6836-5p hsa-miR-6828-5p hsa-miR-212-5p hsa-miR-30a-5p hsa-miR-8057 hsa-miR-4712-3p hsa-miR-186-5p hsa-miR-1264 hsa-miR-615-3p hsa-miR-208a-3p
hsa-miR-8065 hsa-let-7a-5p hsa-miR-483-5p hsa-miR-129-5p hsa-miR-3667-3p hsa-miR-6124 hsa-miR-6876-3p hsa-miR-451b hsa-miR-26a-5p hsa-miR-6757-3p hsa-miR-6133 hsa-miR-3616-3p hsa-miR-539-5p hsa-miR-4708-3p hsa-miR-1307-3p hsa-miR-107 hsa-miR-1256 hsa-miR-187-5p hsa-miR-19a-3p hsa-miR-1296-3p hsa-miR-20a-5p hsa-miR-4458 hsa-miR-4478 hsa-miR-3153 hsa-miR-548ag
hsa-miR-30e-5p hsa-miR-498-5p hsa-miR-766-5p hsa-miR-4272 hsa-miR-6130 hsa-miR-6883-5p hsa-miR-2276-3p hsa-miR-4512 hsa-miR-192-5p hsa-miR-7850-5p hsa-miR-5010-5p hsa-miR-6797-5p hsa-miR-525-5p hsa-miR-548ay-5p hsa-miR-548x-3p hsa-miR-103a-3p hsa-miR-548am-3p hsa-miR-3926 hsa-miR-2278 hsa-miR-455-3p hsa-miR-211-3p hsa-miR-520a-5p hsa-miR-6851-5p hsa-miR-4443 hsa-miR-4653-3p
hsa-miR-875-3p hsa-let-7i-5p hsa-miR-580-5p hsa-miR-9500 hsa-miR-4714-5p hsa-miR-5087 hsa-miR-6754-5p hsa-miR-6749-3p hsa-miR-23b-5p hsa-miR-4638-5p hsa-miR-376b-3p hsa-miR-6839-5p hsa-miR-4761-5p hsa-miR-6730-5p hsa-miR-877-5p hsa-miR-548au-5p hsa-miR-3606-5p hsa-miR-221-3p hsa-miR-5706 hsa-miR-548s hsa-miR-1207-5p hsa-miR-155-5p hsa-miR-6759-5p hsa-let-7f-5p hsa-miR-2276-5p
hsa-miR-6831-5p hsa-miR-216b-5p hsa-miR-1304-3p hsa-miR-6756-3p hsa-miR-6779-3p hsa-miR-378j hsa-miR-6793-3p hsa-miR-335-5p hsa-miR-548a-5p hsa-miR-4433a-3p hsa-miR-92a-3p hsa-miR-4447 hsa-miR-6752-3p hsa-miR-10a-5p hsa-miR-424-5p hsa-miR-3148 hsa-miR-206 hsa-miR-4322 hsa-miR-7162-3p hsa-miR-6504-3p hsa-miR-124-5p hsa-miR-4519 hsa-miR-3928-5p hsa-miR-548j-3p hsa-miR-6783-3p
hsa-miR-6079 hsa-miR-4524a-3p hsa-miR-548p hsa-miR-6834-5p hsa-miR-4728-5p hsa-miR-576-3p hsa-miR-23a-5p hsa-miR-20b-5p hsa-miR-26b-5p hsa-miR-4786-3p hsa-miR-7854-3p hsa-miR-548ar-5p hsa-miR-7-5p hsa-miR-4665-5p hsa-miR-3619-3p hsa-miR-4510 hsa-miR-4662a-5p hsa-let-7b-5p hsa-miR-2113 hsa-miR-3925-5p hsa-miR-4782-5p hsa-miR-7106-5p hsa-miR-548ah-3p hsa-miR-219a-1-3p hsa-miR-5089-5p
hsa-miR-548ax hsa-miR-3180-5p hsa-miR-1303 hsa-miR-6758-5p hsa-miR-4522 hsa-miR-6515-5p hsa-miR-4736 hsa-miR-6884-5p hsa-miR-548ai hsa-miR-215-5p hsa-miR-4650-3p hsa-miR-1-3p hsa-miR-548j-5p hsa-miR-651-3p hsa-miR-488-5p hsa-miR-4723-5p hsa-miR-548e-5p hsa-miR-548aj-3p hsa-miR-485-5p hsa-miR-3187-3p hsa-miR-193b-5p hsa-miR-4495 hsa-miR-4533 hsa-miR-181b-3p hsa-miR-4435
hsa-miR-3126-5p hsa-miR-548v hsa-miR-4256 hsa-miR-671-3p hsa-miR-6754-3p hsa-miR-146a-5p hsa-miR-3170 hsa-miR-101-3p hsa-miR-3129-3p hsa-miR-627-5p hsa-miR-3154 hsa-miR-9-5p hsa-miR-4778-3p hsa-miR-432-3p hsa-miR-4323 hsa-miR-671-5p hsa-miR-1299 hsa-miR-27a-3p hsa-miR-199a-5p hsa-miR-30a-3p hsa-miR-3120-5p hsa-miR-301a-5p hsa-miR-548b-5p hsa-miR-30d-3p hsa-miR-4756-5p
hsa-miR-4776-5p hsa-miR-4481 hsa-miR-512-5p hsa-miR-3658 hsa-miR-412-3p hsa-miR-181b-2-3p hsa-miR-30b-5p hsa-miR-769-5p hsa-miR-320a-3p hsa-miR-93-5p hsa-miR-3929 hsa-miR-6742-5p

microRNA set: mitophagy (GO:0000423)
